microRNA set: fascia adherens (GO:0005916)
Species: Rattus norvegicus
Database: miEAA, GO Annotations indirect mature

microRNAs (2):
- rno-miR-1-3p
- rno-miR-200a-3p
